Organism: Homo sapiens
Source: MSigDB 2026.2.Hs, GO biological process

Members (33):
CTNNB1 CX3CL1 CX3CR1 DCT DISC1 DISP3 DLL4 DRD2 FLNA FZD3 FZD9 GNAI2 GRM5 INSM1 KDM1A LHX2 LRP2 LYN MDK NAP1L1 NES NOTCH1 NR2E1 PITX3 PROX1
RASSF10 RYK SBNO1 SMARCD3 TOX VEGFA WDR62 ZNF335

Set: GOBP_POSITIVE_REGULATION_OF_NEURAL_PRECURSOR_CELL_PROLIFERATION
positive regulation of neural precursor cell proliferation
Exact source: GO:2000179
